tricarboxylic acid cycle
Homo sapiens, Harmonizome dataset GO Biological Process Annotations 2015

A nearly universal metabolic pathway in which the acetyl group of acetyl coenzyme A is effectively oxidized to two CO2 and four pairs of electrons are transferred to coenzymes. The acetyl group combines with oxaloacetate to form citrate, which undergoes successive transformations to isocitrate, 2-oxoglutarate, succinyl-CoA, succinate, fumarate, malate, and oxaloacetate again, thus completing the cycle. In eukaryotes the tricarboxylic acid is confined to the mitochondria. See also glyoxylate cycle. (Gene Ontology, GO_0006099)

Link: http://amigo.geneontology.org/amigo/term/GO:0006099
Set type: biological process

Genes (29):
ACO1 ACO2 CS DHTKD1 DLAT DLD DLST FH IDH1 IDH2 IDH3A IDH3B IDH3G MDH1 MDH1B MDH2 NNT OGDH OGDHL PDHA1 PDHA2 PDHB SDHA SDHB SDHC
SDHD SUCLA2 SUCLG1 SUCLG2
